Organism: Mus musculus
Source: Enrichr library MGI Mammalian Phenotype Level 4 2024
Set type: genes associated with a phenotype
Resource: http://www.informatics.jax.org/

Genes (223):
Ada, Tcf21, Dlg1, Kat6a, Epas1, Ano1, Ubl4a, Npr2, Mafb, Adra2b, Zfp536, Mks1, Hoxa5, Gja1, Pbx3, Ybx1, Stim1, Flvcr2, Zfp148, Lpl, Kif5a, Pou3f1, Cc2d1a, Ywhae, Stk40,
Rhot1, Mapk6, Ryr1, Jag2, Mex3c, Trps1, Lox, Itgb1, Lhx5, Igf1r, Cyld, Celsr3, Gbx2, Daam1, Scnn1a, Gpr4, Star, Ryk, Wnt2, Rufy3, Zswim8, Lmf1, Atoh1, Pou2f2, Man1a2,
Clip3, Foxg1, Plxnd1, Adam17, Trip11, Git1, Cdk5, Nos3, Cacna1s, Chrng, Rap1gds1, Nr3c1, Hikeshi, Arl6, Lrp4, Fgfrl1, Nosip, Igf2r, Epha3, Ift27, Usp1, Ndn, Polb, Rbpms, Pkdcc,
Pitx2, Zeb1, Fst, Fstl1, Sox18, Jun, Pds5b, Loxl2, Chrd, Alx1, Nbea, Aldh1a2, Snx5, Dhcr7, Errfi1, Sp7, Nfib, Dach1, Ilf3, Lgr5, Mymx, Kcnj2, Gskip, Scn2a, Myog,
Pdpn, Tmtc3, Grem1, Slc38a2, Mn1, Lpcat1, Smpd3, Caprin1, Grin1, Ndst1, Cdkn1c, Ep300, Slc5a7, Matr3, Crb3, Irx1, Pthlh, Spag17, Bclaf1, Ltbp1, Gsx2, Jam3, Parp6, Xrcc2, Zfhx4,
Ackr3, Vcan, Prrx1, Fgf8, Atf2, Nkx2-5, Npas3, Erbb3, Ift25, Acvr2b, Olig3, Rai14, Vegfa, Eif4e2, Prox1, Yy1, Pax3, Sftpb, Myc, Col4a1, Tgfb3, Tlx3, Lrp2, Fgf9, Msx1,
Prop1, Pex10, Hoxa1, Sox5, Phox2a, Erbb2, Klf7, Cux1, Abca3, Egfr, Sox10, Kdm6b, Kifbp, Rapsn, Ldb3, Slc5a3, Luzp1, Srrm4, Tnrc6c, Smarca4, Chat, Syne1, Sepsecs, Phf14, Dock1,
Cyp1a2, Ripply3, Cgn, Col2a1, Dbx1, Tgfb2, Slc17a6, Robo3, Nrg1, Gba1, Col25a1, Slc18a3, Fgf18, Ecel1, Wfdc2, Adamtsl2, Sox11, Dvl3, Mapk8ip3, Aldh1a3, Phox2b, Dlx2, Slc27a4, Psen1, Thap11,
Ptf1a, Fkbp8, C12ORF57, Rcn3, Fbxw8, Safb, Gad1, Hspa5, Hdac2, Ror2, Ror1, Musk, Insm1, Dvl2, Fzd3, Rspo2, Mcrip1, Inppl1, Nedd4l, Runx2, Amer1, Atp2a1, Wdfy3

Gene set: Cyanosis MP:0001575
